Organism: Homo sapiens
Source: MSigDB 2026.2.Hs, Human Phenotype Ontology

Members (85):
STIM1, RYR3, ANXA11, MYF6, TNNC2, GMPPB, VCP, BAG3, NEB, FKBP14, DST, POLRMT, KCNA1, CAV3, SPTLC1, RFC4, PNPT1, MYH7, OBSCN, COL6A1, MB, FXR1, TPM2, ALG14, LMOD3,
MYL1, ACTA1, POLG, FBXL4, GYG1, GARS1, COQ5, TNNT1, UNC45B, TUBA4A, SPEG, HMGCR, DYNC1H1, GYS1, CLCN6, MYPN, TTN, SELENON, TPM3, SLC5A6, MAP3K20, DNM2, CCDC78, SGCG, GDAP1,
COL13A1, AGTPBP1, KY, KLHL41, DTNA, REEP1, MYH2, SLC25A12, ACTN2, RYR1, GFPT1, EMILIN1, CHRNB1, LRP12, CFL2, UNC13A, BIN1, POMT1, LAMB2, DPAGT1, TWNK, MTMR14, KBTBD13, KLHL40, WSB2,
HSPB8, SMN1, TAMM41, JPH1, COLQ, DARS2, YME1L1, MYH14, ALG2, LRP4

Gene list: HP_ABNORMAL_MUSCLE_FIBER_TYPE_DISTRIBUTION
Abnormal muscle fiber-type distribution. Ay deviation from the normal distribution of fiber types in skeletal muscle. The skeletal muscle groups of the mammalian body are made up of bundles of muscle fibers. These fibers can be assigned to different Types, with characteristic movement rates, response to neural inputs, and metabolic styles. Skeletal muscle fibers are broadly classified as slow-twitch (type 1) and fast-twitch (type 2). Multiple fiber types are generally intermingled within a single muscle group, and different muscle groups have varying proportions of fiber types [PMID:27199166]
Exact source: HP:0033684
